PD090893
Homo sapiens, Probes & Drugs

Targets (5):
- HTR2A (5-hydroxytryptamine receptor 2A): biochemical pActivity 6.91
- DRD2 (dopamine receptor D2): biochemical pActivity 6.67
- KCNH2 (potassium voltage-gated channel subfamily H member 2): cellular pActivity 6.8
- DRD3 (dopamine receptor D3): cellular pActivity 7.48
- HTR1A (5-hydroxytryptamine receptor 1A): biochemical pActivity 7.62
